Organism: Homo sapiens
Source: GenCC gene-disease validity submissions

Genes (1):
- NALCN (sodium leak channel, non-selective): strong (autosomal dominant, Labcorp Genetics (formerly Invitae)) PMID:25683120 PMID:25864427; definitive (autosomal dominant, G2P) PMID:25683120; strong (autosomal dominant, PanelApp Australia) PMID:23749988 PMID:24075186; supportive (autosomal dominant, Orphanet) PMID:31410997

Disease: congenital contractures of the limbs and face, hypotonia, and developmental delay
Identifier: MONDO:0014556
